# CGGBP1

Organism: Homo sapiens
Source: miEAA, NPInter mature

microRNAs (99):
hsa-miR-4271, hsa-miR-182-3p, hsa-miR-663a, hsa-miR-1305, hsa-miR-1256, hsa-miR-518d-3p, hsa-miR-3140-3p, hsa-miR-3163, hsa-miR-34b-3p, hsa-miR-3149, hsa-miR-944, hsa-miR-15a-3p, hsa-miR-3119, hsa-miR-4282, hsa-miR-523-3p, hsa-miR-935, hsa-miR-486-3p, hsa-miR-19a-3p, hsa-miR-875-3p, hsa-miR-1299, hsa-miR-466, hsa-miR-3125, hsa-miR-2113, hsa-miR-424-3p, hsa-miR-877-3p,
hsa-miR-519b-3p, hsa-miR-519a-3p, hsa-miR-199b-3p, hsa-miR-372-3p, hsa-miR-181c-3p, hsa-miR-132-3p, hsa-miR-376b-3p, hsa-miR-3185, hsa-miR-199a-3p, hsa-miR-218-1-3p, hsa-miR-222-3p, hsa-miR-3196, hsa-miR-1283, hsa-miR-1279, hsa-miR-376a-3p, hsa-miR-142-3p, hsa-miR-181a-3p, hsa-miR-549a-3p, hsa-miR-579-3p, hsa-miR-103a-2-5p, hsa-miR-449c-3p, hsa-miR-1468-5p, hsa-miR-590-3p, hsa-miR-1271-5p, hsa-miR-192-3p,
hsa-miR-195-3p, hsa-miR-186-3p, hsa-miR-3180-3p, hsa-miR-19b-2-5p, hsa-miR-876-3p, hsa-miR-497-3p, hsa-miR-3182, hsa-miR-485-3p, hsa-miR-133b, hsa-miR-203a-3p, hsa-miR-1908-5p, hsa-miR-96-3p, hsa-miR-606, hsa-miR-584-5p, hsa-miR-15b-3p, hsa-miR-508-3p, hsa-miR-576-3p, hsa-miR-513b-5p, hsa-miR-3065-3p, hsa-miR-570-3p, hsa-miR-518f-3p, hsa-miR-381-3p, hsa-miR-3143, hsa-miR-183-3p, hsa-miR-641,
hsa-miR-519c-3p, hsa-miR-16-1-3p, hsa-miR-133a-3p, hsa-miR-555, hsa-miR-520c-3p, hsa-miR-548c-3p, hsa-miR-19b-1-5p, hsa-miR-518e-3p, hsa-miR-623, hsa-miR-522-3p, hsa-miR-302c-3p, hsa-miR-4307, hsa-miR-107, hsa-miR-323a-3p, hsa-miR-127-3p, hsa-miR-7-2-3p, hsa-miR-3129-5p, hsa-miR-4279, hsa-miR-187-3p, hsa-miR-526a-5p, hsa-miR-300, hsa-miR-212-3p, hsa-miR-145-3p, hsa-miR-653-5p
